Organism: Mus musculus
Source: MSigDB 2026.2.Mm, GO biological process

Members (25):
- Ube2t (ubiquitin-conjugating enzyme E2T)
- Castor1 (cytosolic arginine sensor for mTORC1 subunit 1)
- Ywhag (tyrosine 3-monooxygenase/tryptophan 5-monooxygenase activation protein, gamma polypeptide)
- Trim21 (tripartite motif-containing 21)
- Rnf144a (ring finger protein 144A)
- Mdc1 (mediator of DNA damage checkpoint 1)
- Akt1 (Akt serine/threonine kinase 1)
- Gcn1 (GCN1 activator of EIF2AK4)
- Bard1 (BRCA1 associated RING domain 1)
- Prkaa2 (protein kinase, AMP-activated, alpha 2 catalytic subunit)
- Rnf167 (ring finger protein 167)
- Rnf14 (ring finger protein 14)
- Rnf8 (ring finger protein 8)
- Ube2s (ubiquitin-conjugating enzyme E2S)
- Brca1 (breast cancer 1, early onset)
- Stambpl1 (STAM binding protein like 1)
- Rnf25 (ring finger protein 25)
- Prkaa1 (protein kinase, AMP-activated, alpha 1 catalytic subunit)
- Rnf6 (ring finger protein (C3H2C3 type) 6)
- Prkn (parkin RBR E3 ubiquitin protein ligase)
- Rnf4 (ring finger protein 4)
- Sesn2 (sestrin 2)
- Ube2j2 (ubiquitin-conjugating enzyme E2J 2)
- Wdr24 (WD repeat domain 24)
- Ube2d3 (ubiquitin-conjugating enzyme E2D 3)

Set: GOBP_PROTEIN_K6_LINKED_UBIQUITINATION
protein K6-linked ubiquitination
Exact source: GO:0085020
